Organism: Drosophila melanogaster
Source: Gene Ontology annotations
Aspect: biological process
Evidence codes: IBA biological aspect of ancestor; IEA electronic annotation; TAS traceable author statement

Genes annotated directly (2):
- Zw (Zwischenferment): involved in, IEA; IBA
- Gld: involved in, TAS PMID:8253272

Genes annotated directly: involved in, IEA (4):
CG7140, CG9010, Gapdh1, Gapdh2

Genes annotated directly: involved in, IBA (7):
CG10467 CG32444 CG3552 CG6650 CG7322 Hex-A Hex-C

Further genes annotated to more specific terms (26):
CG10748 aralar1 fbp CG9961 Pepck1 Pgk Mdh1 Eno G6P Pglym87 MFS16 Pglym78 Got1 Ald1 PhKgamma Pgi Pfk Mdh2 Pepck2 PyK Tpi Dic1 CG7059 Hex-t2 CG10749
PCB

GO term: glucose metabolic process
The chemical reactions and pathways involving glucose, the aldohexose gluco-hexose. D-glucose is dextrorotatory and is sometimes known as dextrose; it is an important source of energy for living organisms and is found free as well as combined in homo- and hetero-oligosaccharides and polysaccharides.
Identifier: GO:0006006
Synonyms: cellular glucose metabolic process; glucose metabolism
Parent terms: is a hexose metabolic process
Child terms with annotated genes: glucose catabolic process (18); gluconeogenesis (25)
